Organism: Homo sapiens
Source: Harmonizome dataset Pathway Commons Protein-Protein Interactions
Set type: interacting protein
Association: protein-protein associations from low-throughput or high-throughput protein-protein interaction data
Measurement: association by data aggregation

Genes (989):
GRPEL1 ANXA5 PITPNB RPL23A RPS15A KRT2 DDX3X VHL EIF4A1 GLUD1 DTYMK SLC25A12 TRAP1 ELAVL1 SHMT2 RPS10 SLC25A6 MATR3 DDX41 PGRMC1 FUS MCM4 IST1 EIF2S1 BASP1
L3MBTL3 MSH6 HSPB1 EIF3D PTBP1 IMPA1 MAPRE1 LETM1 MYO18A DHX16 RPS13 EIF3A HNRNPDL PSMD3 HSPA6 BAG2 ANKHD1 TLN1 NAPA INTS3 COXFA4 TPM1 RBM4 ACTC1 NACA
SYNCRIP MYO1A SMARCA1 IGF2BP1 MRPL43 SRM SLC25A19 APMAP GTF3C3 RPL24 SMARCA5 UBQLN2 PPIB RPL36 CEPT1 FLNB KDM1A SF3B3 DLD SLC2A14 RPS28 PYCR1 COBLL1 CDK1 KIF2C
ITGA5 RAB1B FKBP8 NME2P1 GALK1 VDAC2 KRT9 CSNK1A1 IWS1 SLC39A7 MYC UTP18 ERP29 MCAM FLOT1 SCO2 PDCD6IP TOMM34 PIN1 DDB1 MACROD1 AIMP2 CD55 KRT10 ALYREF
AGK DNAJA2 LMNB1 SSR1 HIP1R MCM3 MCM2 VDAC1 PIP VASP RAB7A RPS6 YES1 PRDX5 RUVBL2 AURKB ACSM3 PRDX6 IQGAP1 SUMO2 VTA1 NAT10 IMPDH2 CEBPZ RAB1A
LARS1 LAMP1 PSMD12 TIMM9 SF1 TXN RBSN EHD1 RCC2 KHSRP SP1 BUB3 MSN ILF3 H1-5 TMPO STT3A TARS2 DRG1 YWHAE TNPO1 ACTR3 HNRNPA0 ZBED4 RAB2B
XRCC6 SLIRP SRSF6 DHCR7 PRMT5 MICOS13 PTK2B ALB MAGED2 CPSF7 TFRC PSMC2 BYSL PHB2 LSM3 RARS1 RPL11 RAVER1 CCT8 SPTLC1 RPL6 HSPE1 VDAC3 SHOC2 CAND1
ASPH EPB41L1 EPS15 LMNA RPL7 GLS CAMK2G RPS19 KRT14 NOC2L SEC22B RPL10 RPS14 ALPI PSMD2 TAF1 EPRS1 SLC25A33 MBNL1 RPL29 UBE2M MTREX GATAD2A AK2 DNMT1
DPM1 DAZAP1 ACO2 CPT1A NUCLEOLIN SPTBN1 AP2A1 CNOT1 HNRNPA1 SARS1 HNRNPR FH SLC27A4 KAT2A ATP5F1A LDHA MRTO4 SFXN1 SLC16A1 DIMT1 LARP1 KRT18 CAPRIN1 RPS3A ALDH18A1
NUP205 ECPAS PPP6R3 TOMM22 GRB2 ETF1 HSPH1 POLDIP2 GAPDH PSMA1 CD44 CALU ITGA3 DBN1 HSPBP1 CALM1 RPS4X RPS8 RPL35 CYC1 EIF3I EIF3H RPN1 PPIL1 MAP4
THOC2 YWHAB PSMC5 NOLC1 PI4KA RAB10 UBA52 RPL23 RPL5 TMEM33 ALDOA S100A7 EMD SNU13 RPS16 YWHAG PSMC6 SART3 CSE1L ERO1A PMM1 UBR4 NONO NAA15 CTSD
SCRIB CSTA TPM4 HLA-A PTGES3 RPL14 ZYX DDX17 INPPL1 SNRNP70 RFC3 HBZ HSPA9 GLRX3 POLG DIAPH1 ELOC XPO1 RPA1 TUBA1B PPT1 ARPC3 ERP44 ITGB1 KPNB1
DDX18 SCAP AP2B1 ITGA6 PDHA1 ANXA2 AP2S1 TECR DHX15 PLEC CDC42EP1 RCN2 RDX SNRPF CSNK1A1L TUFM HNRNPM RPL3 PSMD11 SEPTIN7 ARPC4 HEATR1 EIF3K ADAMTSL4 RPL38
CCDC85C XRCC5 MRPS23 PAICS COASY HSD17B12 ACTN4 TUBA1A GPD2 STAT1 PHACTR4 CS SLC7A1 NPM1 RBMX RPL19 KRT1 IGF2R MYL12B TUBB6 NUP98 ARL2 RPS18 S100A2 PPP1CA
UBE2NL ITGA4 LRRC59 MBD3 HACD3 RPLP1 EIF3M CCAR1 CORO1C AFG3L2 RAB2A AHCTF1 CAPN1 ALG1 RAB5C AGR2 PFDN2 PSMB1 H2BC11 EZR RPL28 SCD SEC61A1 ZNF300 HBE1
TIMM50 PFKL TAGLN2 SUN2 HNRNPD DES PSMA6 NTPCR HSD17B10 VAPA ARCN1 PSMD9 HBA2 UBE2N RAB14 FBL SYK MUC13 HK1 USP7 SDCBP MYH10 SLC25A22 YARS1 DDX39B
PPP2CA LYPLA1 SLC25A13 PHB1 SLC25A3 RBM3 HIGD1A SFN MYBBP1A SRPRB STRAP CHMP2A RFC4 TARDBP PTPN23 SEPTIN11 TRIM23 CST4 HADHA RPS2 STMN1 HBG1 SND1 TRIM28 EEF1A1
MYL6B ASNS NUDC KRT6A KPNA2 EPN1 PGK1 BPNT1 ACP1 IPO7 ADGRF5 NDUFS3 RPS5 CHD4 HUWE1 SMPD4 UBE2I NQO1 TFAM STON2 G3BP1 PABPC4 HNRNPH1 FKBP4 GTF3C6
PPID CTNNB1 RAC2 GMPS SQOR BLVRB FOXK2 PRKDC SUMO1 HNRNPC CBX3 PARP1 MDN1 MYO1C FAR1 RPN2 HNRNPU IRS4 AHSG PPP2R5E HBG2 ATP5F1C ARF5 DDX1 ACAT1
FCHO2 DOCK8 PSME3 MYL4 TIMM23 TXNDC5 STOM FLNA SNRPD1 ATF2 MYO6 CCT5 STIP1 MYO1B MSI2 COPB1 NSUN2 CTTN SFPQ RPL13 E2F3 SNRPA1 SLC25A1 TIAL1 ABCE1
TNXB VIM RPL22 PYCR2 MTA1 EIF3C ENOX2 PDIA4 CD2AP RAN TPM3 SDHA GLUD2 ESYT2 GNB2 CLTC ARAP1 FANCI AP1B1 INTS6 EDC4 LRPPRC PSMA3 CAD MTHFD2
DSTN HLTF ATP1A1 HNRNPA3 CD9 SDF4 TPI1 SMC3 SLC16A3 NCAPG RCC1 MAT2A TRRAP PDIA3 YWHAZ MIF SEC24C CALR ARF1 SNAP29 MCM7 EPCAM LONP1 DHX9 INTS5
RPS20 HNRNPL SNRPD3 MYL6 DDX42 MGME1 PSMA5 SNRNP200 FARSB ITSN2 HSP90B1 PPA1 OSBPL8 MARS1 SLC3A2 HMGB2 HSPD1 GSTK1 RHBDD2 GNAI3 RHOT1 CANX HAX1 WASHC4 PDCD6
AHNAK TTC9C GNB1L RPL21 EIF6 RPS11 FOXK1 CLN6 SEC31A STAT2 ARHGEF10L PPIA EIF5A SNX3 EIF4E BSG ATP2A2 ARF4 EEF1E1 GP1BB TUBB3 P4HB ATP5ME TUBA1C RUVBL1
COPA XPOT OSGEP NAA38 AKR7A2 TOMM70 CDIPT PFN1 CYB5R3 HSPA4L STAT5B TRAPPC3 HMGA1 DDX6 SLC25A5 EEF1B2 HSPA1B GTF3C5 TIMM13 PUM1 NOTCH3 EEF2 QKI WDR6 RAB6A
GIPC1 MYL12A MTHFD1 RPL13A RPL4 AP2M1 DDX21 H2BC13 TP53 CAPNS1 MOGS ATP5PO EEF1D CLTA MYDGF PCNA RANBP1 SMC4 HADHB KIDINS220 TYMS EIF3L MAIP1 CLIC1 PSMD13
ADRM1 MLF2 CDCP1 RPL27A ACADVL SLC2A3 KRT19 COPG2 RPL8 GTF2B MYH9 NUMA1 EBNA1BP2 DYNC1H1 HNRNPK HNRNPAB PPP6C XPO5 NPLOC4 ATP1B3 RPL26 LAGE3 MAD2L1 HELLS TCP1
CDC42 PELO PABPC1 ATP5MK APOE CD63 RPS27L KRT8 NDUFA2 CCT6A S100A10 RBBP7 CTNNA1 RALY SRP14 WDR36 NUP155 UPF1 ANKRD17 H1-4 FUBP1 SLC25A4 RPL12 EFTUD2 LBR
PRPF3 PPP1CB SNRPD2 NUP93 ACADS TUBB ANXA3 DNAJA1 MTA2 TIMMDC1 EPS15L1 PLCB3 PSMB6 NDUFS1 EIF4H PIK3R2 BOLA2 SEC61B RPL30 VCP H3-4 GSTP1 MARCKS AFDN MDH2
RTN4 NDUFA8 S100A8 ITGA2 EIF4G1 EIF3E MACF1 PTGES2 RPLP0 SSR3 RPS9 GNB1 SSRP1 DNAJB1 LZTR1 ITGB5 VPS35 SLC25A10 CHMP4B CCDC9 DHX30 EIF4G2 TRAFD1 DDOST HP1BP3
ATP2A3 TALDO1 IARS1 TOP1 COPS6 GPAM RAB13 LYPLAL1 PPP2R5C PCBP1 ENO1 ATXN2L HSPA4 RSU1 PSMA7 FLNC ATAD3A PCBP2 NUP188 CAPZA1 PAFAH1B3 RPL10A PGAM5 HNRNPA2B1 ATP5MF
ACOT8 SPTAN1 VAMP8 SYNGR2 IFIH1 FASN SLC25A21 TBC1D15 RAP2B PES1 CLPP SSR4 ACTR2 CHCHD3 RHOC SRP9 RPS25 GTF3C1 TPR RPS7 PPIF CACYBP LPCAT2 TIA1 SLC1A5
TCF7L2 MCM6 SLC7A5 CCT4 TTLL12 ITGB4 OAT SRI SERPINH1 QARS RPL18A RPSA CLPX RPL15 CCT3 POLR2H RPS21 RACK1 HYOU1 CSNK2B CBL IGF2BP2 PRDX3 PPP2R1A U2AF2
PRRC2C UQCRC2 MSH2 CLASP1 DHX33 TOP2A KRAS FERMT3 PKM BCAP31 YTHDF2 VCAM1 DECR1 AP1G1 RPS23 EIF3B STAT3 UBC RHOB PMVK UBAP2L AGPAT5 AKAP8 GANAB DNAJB11
RAB11A WRN CNBP PSMB2 SMCHD1 GCDH AGFG1 STUB1 S100A11 GET3 PHF5A TARS1 ADD1 RPS27 UBE2S CCT2 PRDX2 AARS1 NUDT21 FUBP3 UCK2 CTSH KDELR2 AP2A2 ITGAV
SLC25A11 ATP5F1B HSP90AA1 KRT7 RPL31 DNM2 HIP1 PPIH ZNF148 ESYT1 CCT7 HNRNPF APRT SDHB H4C6 AKT1 DDX5 RAP1B MAGED1 TUBB2B CIRBP PCM1 MACROH2A1 RSL1D1 RAB35
PFKP ANP32B HNRNPH3 LYPLA2 GTPBP4 IGHG1 NUP214 PDCD10 IMMT RPL18 MEMO1 HSP90AB1 SDF2L1 KRT16 RPL17 RPS3 ESD MCM5 PICALM GOLGA7 LGALS1 PTPN11 CYCS RBM14 YBX1
TMX1 HSPA5 CTNND1 RPS24 LDHB PCMT1 SRSF9 RRAS PRDX1 GPA33 PTPN1 TUBB4B MRPL19 ACTN1 HMGB1 TACSTD2 UBL5 AKAP8L EIF4A3 SAR1B DNAJA4 DARS1 SRSF1 IPO5 CFL1
TUBB4A UQCRC1 ERLIN1 VCL SFMBT1 GTPBP2 RAB12 HSPA8 TCERG1 ILF2 RPL7A PGAP1 PTTG1IP ANXA1 CAPZB RHOT2 RB1 VARS1 DNAJC7 GCN1 COLGALT1 FAF2 NUP210 RAC1 FSCN1
ZC3H11A RFC1 PCLO HK2 ATXN10 TMED10 PSMA4 PRPF8 PNP RAB15 AHCY CAP1 GART PGAM1

Gene list: SLC2A1
solute carrier family 2 (facilitated glucose transporter), member 1. This gene encodes a major glucose transporter in the mammalian blood-brain barrier. The encoded protein is found primarily in the cell membrane and on the cell surface, where it can also function as a receptor for human T-cell leukemia virus (HTLV) I and II. Mutations in this gene have been found in a family with paroxysmal exertion-induced dyskinesia. [provided by RefSeq, Apr 2013] (NCBI Entrez Gene Database, 6513)
Link: http://www.ncbi.nlm.nih.gov/gene/6513
